Kinase: PTK2B (protein tyrosine kinase 2 beta)
Organism: Homo sapiens
Source: PTMsigDB
Category: kinase substrate sites from in vitro kinase-to-phosphosite screens

Substrates and sites (32):
- POLR2I (RNA polymerase II subunit I): Y111
- TXNRD1 (thioredoxin reductase 1): Y277
- CTNND1 (catenin delta 1): Y257; Y865
- SEC16A (SEC16 homolog A, endoplasmic reticulum export factor): Y311
- LSR (lipolysis stimulated lipoprotein receptor): Y379
- PDLIM5 (PDZ and LIM domain 5): Y148
- HSPH1 (heat shock protein family H (Hsp110) member 1): Y805
- PRRC2B (proline rich coiled-coil 2B): Y1141
- PTK2B (protein tyrosine kinase 2 beta): Y807; Y777; Y402; Y792; Y579; Y580
- SCAF1 (SR-related CTD associated factor 1): Y732
- PPP1R11 (protein phosphatase 1 regulatory inhibitor subunit 11): Y64
- EEF1A2 (eukaryotic translation elongation factor 1 alpha 2): Y29
- BCAR1 (BCAR1 scaffold protein, Cas family member): Y280
- EMD (emerin): Y95
- EWSR1 (EWS RNA binding protein 1): Y222
- PHACTR4 (phosphatase and actin regulator 4): Y631
- SERBP1 (SERPINE1 mRNA binding protein 1): Y207
- CFAP97 (cilia and flagella associated protein 97): Y292
- PLEC (plectin): Y3225
- FASN (fatty acid synthase): Y2454
- HNRNPUL1 (heterogeneous nuclear ribonucleoprotein U like 1): Y68
- FXR1 (FMR1 autosomal homolog 1): Y477
- PXN (paxillin): Y88
- RBM3 (RNA binding motif protein 3): Y127
- CLINT1 (clathrin interactor 1): Y293
- CDK13 (cyclin dependent kinase 13): Y399
- EAPP (E2F associated phosphoprotein): Y106
- FLNA (filamin A): Y1519
- NELFE (negative elongation factor complex member E): Y367
- ARHGAP5 (Rho GTPase activating protein 5): Y1109
- PSMB5 (proteasome 20S subunit beta 5): Y125
- EPB41L2 (erythrocyte membrane protein band 4.1 like 2): Y623
